Set: Plasma lipoprotein particle
Species: Homo sapiens
Database: Enrichr library Jensen COMPARTMENTS
Set type: proteins located in a subcellular compartment
Resource: http://compartments.jensenlab.org/

Genes (37):
- ABCA1 (ATP binding cassette subfamily A member 1)
- APOA1 (apolipoprotein A1)
- APOA2 (apolipoprotein A2)
- APOA4 (apolipoprotein A4)
- APOA5 (apolipoprotein A5)
- APOB (apolipoprotein B)
- APOBR (apolipoprotein B receptor)
- APOC1 (apolipoprotein C1)
- APOC2 (apolipoprotein C2)
- APOC3 (apolipoprotein C3)
- APOC4 (apolipoprotein C4)
- APOE (apolipoprotein E)
- APOF (apolipoprotein F)
- APOH (apolipoprotein H)
- APOL1 (apolipoprotein L1)
- APOM (apolipoprotein M)
- APOO (apolipoprotein O)
- CETP (cholesteryl ester transfer protein)
- CLU (clusterin)
- GPIHBP1 (glycosylphosphatidylinositol anchored high density lipoprotein binding protein 1)
- HDLBP (high density lipoprotein binding protein)
- HPR (haptoglobin-related protein)
- LDLR (low density lipoprotein receptor)
- LIPC (lipase C, hepatic type)
- LPA (lipoprotein(a))
- LPL (lipoprotein lipase)
- LSR (lipolysis stimulated lipoprotein receptor)
- MSR1 (macrophage scavenger receptor 1)
- PCYOX1 (prenylcysteine oxidase 1)
- PLA2G7 (phospholipase A2 group VII)
- PON1 (paraoxonase 1)
- SAA1 (serum amyloid A1)
- SAA2 (serum amyloid A2)
- SAA4 (serum amyloid A4, constitutive)
- SELENOS (selenoprotein S)
- SORL1 (sortilin related receptor 1)
- VLDLR (very low density lipoprotein receptor)
